# Transmembrane transport: heme

Organism: Caenorhabditis elegans
Source: WormCat

Genes (8):
C09D4.1 hrg-1 hrg-4 hrg-5 hrg-6 sfxn-1.1 sfxn-2 sfxn-5
